Organism: Candidozyma auris
Source: Gene Ontology annotations
Aspect: biological process
Evidence codes: IEA electronic annotation

Genes annotated directly (1):
- B9J08_005138: acts upstream of or within, IEA

Further genes annotated to more specific terms (1):
B9J08_000436

GO term: monoatomic anion transmembrane transport
The process in which a monoatomic anion is transported across a membrane. Monatomic anions (also called simple anions) are negatively charged ions consisting of exactly one atom.
Identifier: GO:0098656
Synonyms: anion transmembrane transport
Parent terms: is a monoatomic anion transport; is a monoatomic ion transmembrane transport
Child terms with annotated genes: fluoride transmembrane transport (1)
